# Idiopathic thrombocytopenic purpura

Organism: Homo sapiens
Source: Enrichr library Rare Diseases AutoRIF ARCHS4 Predictions
Set type: genes associated with a disease
Resource: https://amp.pharm.mssm.edu/geneshot/

Genes (200):
ADAM8, ADCY7, ADGRE5, ADORA2A, AKNA, ALOX5, AOAH, AP5B1, APBB1IP, APOBR, ARAP1, ARHGAP25, ARHGAP27, ARHGAP30, ARHGAP4, ARHGAP45, ARHGAP9, ARHGEF1, ARPC1B, ARRB2, BCL3, CASP4, CCDC88B, CCR1, CCR5,
CD274, CD37, CD4, CD40, CD48, CD53, CD68, CDC42SE1, CORO1A, CORO7, CSF2RB, CSK, CTSH, CTSS, CTSZ, CYBA, CYTH1, CYTH4, DENND1C, DHX58, DOCK2, DOK3, EFHD2, EHBP1L1, EHD1,
ELF4, ELL, EMILIN2, FBRS, FCGRT, FERMT3, FGR, FMNL1, GAK, GBP2, GMIP, GNAI2, GPR132, GPSM3, GRAMD1A, GRK2, GRN, HCK, HCLS1, HELZ2, HLA-A, HLA-B, HLA-C, HLA-DPB1, HLA-DRB1,
HLA-E, ICAM1, IL10RA, IL4R, IRF1, IRF5, IRF7, IRF9, ISG20, ITGAX, JAK3, KLF13, LAPTM5, LCP1, LCP2, LGALS9, LILRB1, LILRB2, LILRB3, LILRB4, LITAF, LRRC25, LSP1, LYN, MAN2B1,
MAPKAPK2, MGAT1, MOB3A, MPEG1, MX2, MYD88, MYO1F, MYO1G, MYO9B, NADK, NBEAL2, NCF1, NCF1B, NCF1C, NCF2, NCF4, NCKAP1L, NFKB1, NFKB2, NFKBIE, NINJ1, NLRC5, NOD2, OAS2, OGFR,
OSCAR, PARP10, PARVG, PIK3AP1, PIK3CD, PIK3R5, PILRA, PIM3, PLCB2, PLEK, PLEKHO1, PLEKHO2, PPM1M, PPP1R18, PRKCD, PSD4, PTAFR, PTK2B, PTPN6, RAC2, RAPGEF1, RASAL3, RASSF5, RELB, RHOG,
RIN3, RNF19B, RPS6KA1, RUNX3, SASH3, SBNO2, SECTM1, SELPLG, SH3BP1, SHKBP1, SIGLEC1, SIGLEC9, SIPA1, SLAMF1, SLC15A3, SMAP2, SPI1, SQOR, STAT5A, STAT6, STK40, STX11, STXBP2, SUN2, TAP1,
TBXAS1, TCIRG1, TFEB, TGFB1, THEMIS2, TICAM1, TLR2, TLR8, TMC6, TMEM127, TNFAIP2, TNFRSF14, TNFRSF1B, TNIP1, TRAF1, TRIM25, TYK2, TYMP, UNC93B1, VASP, VAV1, VSIR, WAS, WIPF1, ZC3H12A
